# Inh L3-6 VIP ZIM2-AS1 - Brain

Organism: Homo sapiens
Source: Enrichr library HuBMAP ASCTplusB augmented 2022
Set type: marker genes of a cell type
Resource: https://hubmapconsortium.github.io/ccf-asct-reporter/

Genes (102):
NAPB, SST, SYNDIG1L, BRINP1, PABPC1L2B, KCNAB1, FAM131B, MGAT3, DIRAS2, DMRTC1B, SLC32A1, LAMP5, CALY, FNDC9, CALB2, CHGB, PCP4, KNDC1, SNAP91, PTPN5, RELN, NSG1, GNG3, DUSP26, STMN2,
CPE, DOC2B, CXCL14, HTR5A, SH3GL2, RGS7, ASIC2, PDYN, WSCD2, JPH3, ATP6V1G2, KCTD8, PNMA3, SYNPR, NAP1L2, CAMK1G, PRKCG, SMIM10L2A, KCND2, GLS2, ACTL6B, PCP4L1, SLC24A3, RAI2, GAD2,
SULT4A1, TMEM178A, MAGEE1, GLT1D1, OPCML, CRYM, PHYHIP, HRH3, EPHB6, MARCHF11, SLC8A2, NMNAT2, TAC1, RGS8, NKAIN2, CLEC2L, PPP1R1A, TCEAL2, ARHGAP44, PHF24, MAL2, RCAN2, CADM3, NEURL1, GDF10,
SMIM10L2B, KBTBD11, UBE2QL1, PACSIN1, FNDC5, SYN1, PENK, NAP1L3, RFPL1, ZCCHC12, TMEM35A, TMEM130, RIT2, LY6H, HPCA, PSD, BEX2, CCKBR, DRD1, LRRC3B, GPR27, CTXN2, NSG2, GALNT17, SOWAHA,
HMGCLL1, CALN1
